oligosaccharyltransferase complex binding
Caenorhabditis elegans, Gene Ontology annotations

Binding to an oligosaccharyltransferase complex.

Identifier: GO:0062062
Parent terms: is a protein-containing complex binding
Aspect: molecular function
Evidence codes: IBA biological aspect of ancestor

Genes annotated directly (1):
- tmem-258 (Dolichyl-diphosphooligosaccharide--protein glycosyltransferase subunit TMEM258): enables, IBA
